Gene list: RPT3
Species: Saccharomyces cerevisiae
Database: YeastEnrichr library PPI Hubs BioGRID 2018
Set type: interaction partners of the named gene

Genes (97):
RFC4, RAD3, TUB3, CDC14, URA7, STI1, RAD50, NAT3, SKY1, CKS1, RPT1, RFC3, EST1, POR1, IDH2, RPN5, HSP104, SEC27, RPN10, HYP2, CUZ1, RPT6, HHT2, GAL4, RRI2,
SSB2, RAD59, RCK2, RPN7, FAR1, SPT21, ESC1, RAD23, LHS1, INO80, ARP2, ECM29, SEM1, NAB2, PRE1, NAS6, PRE6, AME1, SBP1, SUS1, CPA2, CDC28, NAS2, ATG12, DBF2,
AIM4, UBC12, RPN14, RPN8, RPN1, UBP6, RPN9, DSK2, CPR6, URN1, RVB2, SPT10, RPN13, REA1, RPN6, MSN5, PSA1, RPT2, SPT8, MMS22, YKU70, CSE4, MLP2, HSM3, RAD24,
TRP3, RVB1, MKT1, BFR1, HHT1, RPN11, RPT3, CDC5, RPN2, RPT5, RPN3, RPN4, RPC82, RPN12, BUD32, PRE8, RAD51, RPT4, UBC, SLT2, PSE1, DHH1
